GO term: L-threonylcarbamoyladenylate synthase activity
Species: Saccharomyces cerevisiae S288C
Database: Gene Ontology annotations
Description: Catalysis of the reaction: L-threonine + hydrogencarbonate + ATP = L-threonylcarbamoyladenylate + diphosphate + H2O.
Identifier: GO:0061710
Parent terms: is a nucleotidyltransferase activity
Aspect: molecular function
Evidence codes: IBA biological aspect of ancestor; IDA direct assay; IEA electronic annotation

Genes annotated directly (1):
- SUA5 (threonylcarbamoyladenylate synthase): enables, IDA PMID:23620299; IEA; IBA
